Relations of Homo sapiens KPTN in curated interaction databases, through Pathway Commons

KPTN interacts with ACTC1 (HPRD) [PMID 12019562]; ADAM19 (BioGRID) [PMID 33961781]; ALDH1A2 (BioGRID) [PMID 33961781]; AMD1 (IntAct/BioGRID) [PMID 26186194, 28514442, 33961781]; APP (BioGRID) [PMID 21832049]; AUP1 (BioGRID) [PMID 17353931]; BMT2 (IntAct/BioGRID) [PMID 28514442, 33961781]; BTN2A1 (IntAct/BioGRID) [PMID 26186194, 28514442]; CARHSP1 (BioGRID) [PMID 33961781]; CDC42EP1 (HPRD) [PMID 16490346]; COX16 (BioGRID) [PMID 26186194]; DEPDC5 (IntAct/BioGRID) [PMID 28199306, 28514442, 33961781]; DPH1 (IntAct/BioGRID) [PMID 26186194, 28514442, 33961781]; EIF4G3 (IntAct/BioGRID) [PMID 26186194, 28514442, 33961781]; ELP1 (BioGRID) [PMID 26186194, 33961781]; ELP2 (IntAct/BioGRID) [PMID 26186194, 28514442, 33961781]; ELP3 (IntAct/BioGRID) [PMID 26186194, 28514442, 33961781]; F8A1 (BioGRID) [PMID 33961781]; F8A2 (BioGRID) [PMID 33961781]; F8A3 (BioGRID) [PMID 33961781]; FBXO2 (BioGRID) [PMID 33961781]; FMN2 (IntAct/BioGRID) [PMID 26186194, 28514442, 33961781]; GMPPB (BioGRID) [PMID 33961781]; GTSE1 (IntAct/BioGRID) [PMID 26186194, 28514442, 33961781]; HNF4A (BIND) [PMID 14988562].
KPTN interacts with HSPB9 (IntAct/BioGRID) [PMID 26186194, 28514442]; ITFG2 (IntAct/BioGRID) [PMID 17353931, 26186194, 28199306, 28514442, 33961781]; KICS2 (IntAct/BioGRID) [PMID 26186194, 28199306, 28514442, 33961781]; KIF5B (IntAct/BioGRID) [PMID 26186194, 28514442, 33961781]; KIF5C (BioGRID) [PMID 26186194]; KLC1 (IntAct/BioGRID) [PMID 26186194, 28514442, 33961781]; KLC2 (IntAct/BioGRID) [PMID 26186194, 28514442, 33961781]; KLC4 (IntAct/BioGRID) [PMID 26186194, 28514442, 33961781]; KLHL15 (IntAct/BioGRID) [PMID 26186194, 28514442, 33961781]; LAMP1 (BioGRID) [PMID 28199306]; MAVS (IntAct/BioGRID) [PMID 26186194, 28514442, 33961781]; MIOS (BioGRID) [PMID 28199306]; NFRKB (IntAct/BioGRID) [PMID 26186194, 28514442, 33961781]; NPRL2 (BioGRID) [PMID 28199306]; NPRL3 (BioGRID) [PMID 28199306, 33961781]; OTUD3 (BioGRID) [PMID 33961781]; PKIG (IntAct/BioGRID) [PMID 17353931]; PRKN (BioGRID) [PMID 35256949]; PROSER2 (IntAct/BioGRID) [PMID 28514442, 33961781]; RAB25 (BioGRID) [PMID 17353931]; RAP2A (BioGRID) [PMID 33961781]; RBM33 (IntAct/BioGRID) [PMID 26186194, 28514442, 33961781]; RNASEH2A (IntAct/BioGRID) [PMID 26186194, 28514442, 33961781]; SEC14L1 (IntAct/BioGRID) [PMID 26186194, 28514442, 33961781]; SEH1L (BioGRID) [PMID 28199306].
KPTN interacts with SNX24 (BioGRID) [PMID 26186194]; SRPK1 (IntAct/BioGRID) [PMID 23602568]; SZT2 (IntAct/BioGRID) [PMID 26186194, 28199306, 28514442, 33961781]; TES (IntAct/BioGRID) [PMID 26186194, 28514442, 33961781]; TMCO4 (IntAct/BioGRID) [PMID 26186194, 28514442, 33961781]; TSPAN7 (BioGRID) [PMID 17353931]; USP19 (BioGRID) [PMID 26186194]; VWCE (IntAct/BioGRID) [PMID 28514442, 33961781]; WDR24 (BioGRID) [PMID 28199306]; WDR59 (BioGRID) [PMID 28199306].
KPTN is in a complex with ITFG2 (IntAct/CORUM) [PMID 14681455, 28199306]; KICS2 (IntAct/CORUM) [PMID 14681455, 28199306]; SZT2 (IntAct/CORUM) [PMID 14681455, 28199306].